# Transcriptional regulation by RUNX3

Organism: Homo sapiens
Source: Harmonizome dataset Reactome Pathways 2024
Set type: pathway
Association: protein-pathway associations from curated pathways
Measurement: association by literature curation

Genes (86):
- ADRM1 (ADRM1 26S proteasome ubiquitin receptor)
- BCL2L11 (BCL2 like 11)
- BRD2 (bromodomain containing 2)
- CBFB (core-binding factor subunit beta)
- CCN2 (cellular communication network factor 2)
- CCND1 (cyclin D1)
- CDKN1A (cyclin dependent kinase inhibitor 1A)
- CDKN2A (cyclin dependent kinase inhibitor 2A)
- CREBBP (CREB binding lysine acetyltransferase)
- CTNNB1 (catenin beta 1)
- EP300 (EP300 lysine acetyltransferase)
- FOXO3 (forkhead box O3)
- HDAC4 (histone deacetylase 4)
- HES1 (hes family bHLH transcription factor 1)
- ITGA4 (integrin subunit alpha 4)
- ITGAL (integrin subunit alpha L)
- JAG1 (jagged canonical Notch ligand 1)
- KAT2A (lysine acetyltransferase 2A)
- KAT2B (lysine acetyltransferase 2B)
- KRAS (KRas proto-oncogene, GTPase)
- LEF1 (lymphoid enhancer binding factor 1)
- MAML1 (mastermind like transcriptional coactivator 1)
- MAML2 (mastermind like transcriptional coactivator 2)
- MAML3 (mastermind like transcriptional coactivator 3)
- MAMLD1 (mastermind like domain containing 1)
- MDM2 (MDM2 proto-oncogene)
- MYC (MYC proto-oncogene, bHLH transcription factor)
- NOTCH1 (notch receptor 1)
- PSMA1 (proteasome 20S subunit alpha 1)
- PSMA2 (proteasome 20S subunit alpha 2)
- PSMA3 (proteasome 20S subunit alpha 3)
- PSMA4 (proteasome 20S subunit alpha 4)
- PSMA5 (proteasome 20S subunit alpha 5)
- PSMA6 (proteasome 20S subunit alpha 6)
- PSMA7 (proteasome 20S subunit alpha 7)
- PSMB1 (proteasome 20S subunit beta 1)
- PSMB2 (proteasome 20S subunit beta 2)
- PSMB3 (proteasome 20S subunit beta 3)
- PSMB4 (proteasome 20S subunit beta 4)
- PSMB5 (proteasome 20S subunit beta 5)
- PSMB6 (proteasome 20S subunit beta 6)
- PSMB7 (proteasome 20S subunit beta 7)
- PSMC1 (proteasome 26S subunit, ATPase 1)
- PSMC2 (proteasome 26S subunit, ATPase 2)
- PSMC3 (proteasome 26S subunit, ATPase 3)
- PSMC4 (proteasome 26S subunit, ATPase 4)
- PSMC5 (proteasome 26S subunit, ATPase 5)
- PSMC6 (proteasome 26S subunit, ATPase 6)
- PSMD1 (proteasome 26S subunit, non-ATPase 1)
- PSMD11 (proteasome 26S subunit, non-ATPase 11)
- PSMD12 (proteasome 26S subunit, non-ATPase 12)
- PSMD13 (proteasome 26S subunit, non-ATPase 13)
- PSMD14 (proteasome 26S subunit, non-ATPase 14)
- PSMD2 (proteasome 26S subunit ubiquitin receptor, non-ATPase 2)
- PSMD3 (proteasome 26S subunit, non-ATPase 3)
- PSMD6 (proteasome 26S subunit, non-ATPase 6)
- PSMD7 (proteasome 26S subunit, non-ATPase 7)
- PSMD8 (proteasome 26S subunit, non-ATPase 8)
- RBPJ (recombination signal binding protein for immunoglobulin kappa J region)
- RORC (RAR related orphan receptor C)
- RPS27A (ribosomal protein S27a)
- RUNX1 (RUNX family transcription factor 1)
- RUNX3 (RUNX family transcription factor 3)
- SEM1 (SEM1 26S proteasome subunit)
- SMAD3 (SMAD family member 3)
- SMAD4 (SMAD family member 4)
- SMURF1 (SMAD specific E3 ubiquitin protein ligase 1)
- SMURF2 (SMAD specific E3 ubiquitin protein ligase 2)
- SNW1 (SNW domain containing 1)
- SPP1 (secreted phosphoprotein 1)
- SRC (SRC proto-oncogene, non-receptor tyrosine kinase)
- TCF7 (transcription factor 7)
- TCF7L1 (transcription factor 7 like 1)
- TCF7L2 (transcription factor 7 like 2)
- TEAD1 (TEA domain transcription factor 1)
- TEAD2 (TEA domain transcription factor 2)
- TEAD3 (TEA domain transcription factor 3)
- TEAD4 (TEA domain transcription factor 4)
- TGFB1 (transforming growth factor beta 1)
- TP53 (tumor protein p53)
- UBA52 (ubiquitin A-52 residue ribosomal protein fusion product 1)
- UBB (ubiquitin B)
- UBC (ubiquitin C)
- WWTR1 (WW domain containing transcription regulator 1)
- YAP1 (Yes1 associated transcriptional regulator)
- ZFHX3 (zinc finger homeobox 3)

Link: https://reactome.org/PathwayBrowser/#/R-HSA-8878159
